Åland Islands eye disease
Homo sapiens, Orphanet rare diseases and associated genes

An X-linked recessive retinal disease characterized by fundus hypopigmentation, decreased visual acuity, nystagmus, astigmatism, progressive axial myopia, defective dark adaptation and protanopia.

Identifier: ORPHA:178333
Parent terms: is a Rare genetic isolated non-progressive predominantly macular disorder; is a Rare isolated non-progressive generalized retinal disorder; is a Rare isolated non-progressive predominantly macular disorder

Associated genes (1):
- CACNA1F (calcium voltage-gated channel subunit alpha1 F): disease-causing germline mutation(s), PMID:17525176
